Organism: Danio rerio
Source: FishEnrichr library Anatomy GeneRIF Predicted zscore
Set type: genes predicted for the term from their co-expression with genes already linked to it

Genes (36):
tfap2c, dusp6, lama1, gli2b, rock2a, fzd7b, sulf1, net1, dld, yap1, frem1b, smarca4a, sfrp1a, cyp26a1, gpc4, greb1, hmcn2, fgfr1a, vangl2, sec31a, ism1, sae1, fbn3, nkx2.7, smo,
wnt5b, amotl2a, lamb1a, fbl, dlx3b, wls, her1, fgf3, wnt8-2, alcamb, foxc1a

Set: heart primordium
